Organism: Homo sapiens
Source: Gene Ontology annotations
Aspect: biological process
Evidence codes: IDA direct assay; ISS sequence or structural similarity; NAS non-traceable author statement

Genes annotated directly (5):
- CACNA1C (calcium voltage-gated channel subunit alpha1 C): involved in, ISS
- CACNA1D (calcium voltage-gated channel subunit alpha1 D): involved in, ISS
- DRD5 (dopamine receptor D5): involved in, NAS PMID:7727453
- ORAI1 (ORAI calcium release-activated calcium modulator 1): involved in, IDA PMID:19171672
- STIM1 (stromal interaction molecule 1): involved in, IDA PMID:19171672

Further genes annotated to more specific terms (15):
CALCA, GIPR, GLP1R, CRHR1, CAP1, ACR, GNAS, ADCYAP1, ADORA2B, AVPR2, ADORA3, CAP2, TMIGD3, P2RY11, EDNRA

GO term: positive regulation of adenylate cyclase activity
Any process that activates or increases the frequency, rate or extent of adenylate cyclase activity.
Identifier: GO:0045762
Synonyms: positive regulation of adenylyl cyclase activity; up regulation of adenylate cyclase activity; up-regulation of adenylate cyclase activity; upregulation of adenylate cyclase activity
Parent terms: is a positive regulation of cyclase activity; is a regulation of adenylate cyclase activity; is a positive regulation of lyase activity
Child terms with annotated genes: activation of adenylate cyclase activity (15)
